Organism: Candida albicans SC5314
Source: Gene Ontology annotations
Aspect: biological process
Evidence codes: IDA direct assay; IMP mutant phenotype

Genes annotated directly (1):
- PGA59 (Pga59p): acts upstream of or within, IDA PMID:36697414; IMP PMID:36697414

GO term: amyloid fibril formation
The generation of amyloid fibrils, insoluble fibrous protein aggregates exhibiting beta sheet structure, from proteins.
Identifier: GO:1990000
Parent terms: is a protein metabolic process; is a supramolecular fiber organization
